Organism: Rattus norvegicus
Source: Gene Ontology annotations
Aspect: biological process
Evidence codes: IBA biological aspect of ancestor; IDA direct assay; IEA electronic annotation; IGI genetic interaction; IMP mutant phenotype; ISO sequence orthology

Genes annotated directly (5):
- Bpi (bactericidal/permeability-increasing protein): involved in, IBA; ISO
- Map2k5 (mitogen activated protein kinase kinase 5): involved in, IMP PMID:20551324
- Mir132 (microRNA 132): involved in, IGI with RNAcentral:URS0000028BB8_10116 (part of negative regulation of cellular response to oxidative stress) PMID:29207094; IGI with RNAcentral:URS00006054DA_10116 (part of negative regulation of cellular response to oxidative stress) PMID:29207094
- Ptger3 (prostaglandin E receptor 3): involved in, IDA PMID:18254372
- Ptger4 (prostaglandin E receptor 4): involved in, IDA PMID:18254372

Genes annotated directly: involved in, IEA; ISO (5):
- Elane (elastase, neutrophil expressed)
- Klf4 (KLF transcription factor 4)
- Mapkbp1 (mitogen activated protein kinase binding protein 1)
- Ssc5d (scavenger receptor cysteine rich family member with 5 domains)
- Tlr6 (toll-like receptor 6)

Genes annotated directly: involved in, ISO (10):
- Arrb1 (arrestin, beta 1)
- Mir488 (microRNA 488)
- Mir181a2 (microRNA 181a-2)
- Mir181a-1 (microRNA 181a-1)
- Anxa4 (annexin A4)
- Anxa1 (annexin A1)
- Cactin (cactin, spliceosome C complex subunit)
- Ptpn22 (protein tyrosine phosphatase, non-receptor type 22)
- Cd33 (CD33 molecule)
- Bcl3 (BCL3, transcription coactivator)

Genes annotated directly: acts upstream of, ISO (7):
Mir100, Mir106a, Mir146a, Mir17, Mir204, Mir98, Otud7b

Genes annotated directly: acts upstream of, ISO | involved in, ISO (6):
- Mir106b (microRNA 106b)
- Mirlet7c-1 (microRNA let-7c)
- Mirlet7c-2 (microRNA let-7a-3)
- Mir93 (microRNA 93)
- Mir129-2 (microRNA 129-2)
- Mir129-1 (microRNA 129-1)

GO term: negative regulation of interleukin-8 production
Any process that stops, prevents, or reduces the frequency, rate, or extent of interleukin-8 production.
Identifier: GO:0032717
Synonyms: down regulation of interleukin-8 production; down-regulation of interleukin-8 production; downregulation of interleukin-8 production; negative regulation of IL-8 production
Parent terms: is a negative regulation of cytokine production; is a regulation of interleukin-8 production
Regulates: negatively regulates interleukin-8 production
